presynaptic actin cytoskeleton organization
Bos taurus, Gene Ontology annotations

A process that is carried out at the cellular level which results in the assembly, arrangement of constituent parts, or disassembly of cytoskeletal structures comprising actin filaments and their associated proteins in the presynaptic actin cytoskeleton.

Identifier: GO:0099140
Parent terms: is a actin cytoskeleton organization; is a presynaptic cytoskeleton organization
Aspect: biological process
Evidence codes: IEA electronic annotation

Genes annotated directly (2):
- PFN2 (profilin 2): involved in, IEA
- TLN2 (talin 2): involved in, IEA
